# mechanoreceptor differentiation

Organism: Danio rerio
Source: Gene Ontology annotations
Aspect: biological process
Evidence codes: IBA biological aspect of ancestor

The process in which a relatively unspecialized cell acquires specialized features of a mechanoreceptor, a cell specialized to transduce mechanical stimuli and relay that information centrally in the nervous system.

Genes annotated directly: involved in, IBA (4):
- ntrk1 (neurotrophic tyrosine kinase, receptor, type 1)
- ntrk3b (neurotrophic tyrosine kinase, receptor, type 3b)
- ntrk2b (neurotrophic tyrosine kinase, receptor, type 2b)
- ntrk3a (neurotrophic tyrosine kinase, receptor, type 3a)

Further genes annotated to more specific terms (60):
- abcb6a (ATP binding cassette subfamily B member 6 (LAN blood group) a)
- atoh1a (atonal bHLH transcription factor 1a)
- atp11a (ATPase phospholipid transporting 11A)
- atp2b1a (ATPase plasma membrane Ca2+ transporting 1a)
- atp6v0d1 (ATPase H+ transporting V0 subunit d1)
- camk2g1 (calcium/calmodulin dependent protein kinase II gamma 1)
- cdh2 (cadherin 2, type 1, N-cadherin (neuronal))
- clrn2 (clarin 2)
- cops5 (COP9 signalosome subunit 5)
- dcdc2b (doublecortin domain containing 2B)
- dctn2 (dynactin subunit 2)
- dla (deltaA)
- dlx3b (distal-less homeobox 3b)
- dlx4b (distal-less homeobox 4b)
- fgf3 (fibroblast growth factor 3)
- foxj1b (forkhead box J1b)
- gmds (GDP-mannose 4,6-dehydratase)
- gpr156 (G protein-coupled receptor 156)
- grxcr1a (glutaredoxin and cysteine rich domain containing 1 a)
- hcn1 (hyperpolarization activated cyclic nucleotide gated potassium channel 1)
- ift88 (intraflagellar transport 88 homolog)
- insm1a (INSM transcriptional repressor 1a)
- irf7 (interferon regulatory factor 7)
- irx4a (iroquois homeobox 4a)
- jag1b (jagged canonical Notch ligand 1b)
- lhfpl5a (LHFPL tetraspan subfamily member 5a)
- lhfpl5b (LHFPL tetraspan subfamily member 5b)
- lmx1bb (LIM homeobox transcription factor 1, beta b)
- lrp5 (low density lipoprotein receptor-related protein 5)
- mcoln1a (mucolipin TRP cation channel 1a)
- mcoln1b (mucolipin TRP cation channel 1b)
- mib1 (MIB E3 ubiquitin protein ligase 1)
- myo6a (myosin VIa)
- myo6b (myosin VIb)
- myo7aa (myosin VIIAa)
- neurod1 (neuronal differentiation 1)
- otofb (otoferlin b)
- pacsin1b (protein kinase C and casein kinase substrate in neurons 1b)
- pax5 (paired box 5)
- pdzd7b (PDZ domain containing 7b)
- pho (phoenix)
- pi4kb (phosphatidylinositol 4-kinase, catalytic, beta)
- prox1a (prospero homeobox 1a)
- s1pr2 (sphingosine-1-phosphate receptor 2)
- slc26a2 (solute carrier family 26 member 2)
- slc33a2 (solute carrier family 33 member 2)
- slc44a4 (solute carrier family 44 member 4)
- slc4a2b (solute carrier family 4 member 2b)
- smpx (small muscle protein X-linked)
- sox2 (SRY-box transcription factor 2)
- stat3 (signal transducer and activator of transcription 3 (acute-phase response factor))
- tmc2a (transmembrane channel-like 2a)
- tmem132e (transmembrane protein 132E)
- tomt (transmembrane O-methyltransferase)
- trrap (transformation/transcription domain-associated protein)
- ush1c (Usher syndrome 1C)
- ush1ga (Usher syndrome 1Ga (autosomal recessive))
- vdrb (vitamin D receptor b)
- wars1 (tryptophanyl-tRNA synthetase 1)
- ybx1 (Y box binding protein 1)

Identifier: GO:0042490
Parent terms: is a neuron differentiation
Child terms with annotated genes: neuromast hair cell differentiation (28); inner ear receptor cell differentiation (37); mechanoreceptor differentiation involved in mechanosensory epithelium regeneration (3)
